# autosomal dominant osteopetrosis 2

Organism: Rattus norvegicus
Source: Alliance of Genome Resources disease annotations
Evidence codes: IEA electronic annotation

An osteopetrosis characterized by autosomal dominant inheritance of sclerosis predominantly involving the spine, the pelvis, and the skull base, bone fragility and dental abscesses that has material basis in mutation in the CLCN7 gene on chromosome 16p13.

Associated genes (1):
- Clcn7 (Cl-/H+ antiporter 7): implicated via orthology, IEA based on CLCN7 (Hsa), Clcn7 (Mmu)

Identifier: DOID:0110938
Synonyms: Albers-Schonberg osteopetrosis; autosomal dominant osteopetrosis type 2; autosomal dominant osteopetrosis, type II; OPTA2
Parent terms: is a autosomal dominant disease; is a spinal disease; is a osteopetrosis
